RAC1 (Rac family small GTPase 1)
Homo sapiens, TransmiR v3, ChIP-seq

Level 1: binding at a predicted promoter (118):
hsa-mir-153-2 hsa-mir-548z hsa-mir-5707 hsa-mir-6787 hsa-mir-181b-1 hsa-mir-6810 hsa-mir-5186 hsa-mir-1243 hsa-mir-5197 hsa-mir-661 hsa-mir-4790 hsa-mir-4465 hsa-mir-3621 hsa-mir-4308 hsa-mir-1305 hsa-mir-612 hsa-mir-4761 hsa-mir-10401 hsa-mir-3165 hsa-mir-6860 hsa-mir-4513 hsa-mir-6811 hsa-mir-589 hsa-mir-4530 hsa-mir-550b-2
hsa-mir-5093 hsa-mir-5703 hsa-mir-6724-1 hsa-mir-4429 hsa-mir-584 hsa-mir-548e hsa-mir-4793 hsa-mir-6076 hsa-mir-3196 hsa-mir-582 hsa-mir-623 hsa-mir-4438 hsa-mir-365b hsa-mir-6744 hsa-mir-4256 hsa-mir-4519 hsa-mir-12136 hsa-mir-4486 hsa-mir-7845 hsa-mir-4708 hsa-mir-4725 hsa-mir-5009 hsa-mir-9898 hsa-mir-9-3 hsa-mir-3128
hsa-mir-9902-1 hsa-mir-99a hsa-mir-4292 hsa-mir-6083 hsa-mir-3936 hsa-mir-4495 hsa-mir-6737 hsa-mir-3688-2 hsa-let-7c hsa-mir-483 hsa-mir-3151 hsa-mir-3132 hsa-mir-5705 hsa-mir-4485 hsa-mir-3168 hsa-mir-5002 hsa-mir-6724-3 hsa-mir-6829 hsa-mir-675 hsa-mir-649 hsa-mir-3150b hsa-mir-5094 hsa-mir-587 hsa-mir-1469 hsa-mir-6529
hsa-mir-28 hsa-mir-4686 hsa-mir-181a-1 hsa-mir-4505 hsa-mir-6773 hsa-mir-3648-1 hsa-mir-345 hsa-mir-4771-2 hsa-mir-1267 hsa-mir-1910 hsa-mir-3664 hsa-mir-1293 hsa-mir-5684 hsa-mir-550b-1 hsa-mir-3198-2 hsa-mir-548o hsa-mir-4259 hsa-mir-4452 hsa-mir-125b-2 hsa-mir-603 hsa-mir-7-3 hsa-mir-8086 hsa-mir-6815 hsa-mir-5584 hsa-mir-4638
hsa-mir-8082 hsa-mir-629 hsa-mir-4328 hsa-mir-9902-2 hsa-mir-5694 hsa-mir-6745 hsa-mir-3193 hsa-mir-6513 hsa-mir-378h hsa-mir-4668 hsa-mir-3174 hsa-mir-12118 hsa-mir-6730 hsa-mir-550a-2 hsa-mir-595 hsa-mir-548v hsa-mir-1263 hsa-mir-4802

Level 2: binding at a promoter supported by high-throughput data (12):
hsa-mir-1282, hsa-mir-21, hsa-mir-4457, hsa-mir-4506, hsa-mir-4756, hsa-mir-4760, hsa-mir-4789, hsa-mir-5692b, hsa-mir-614, hsa-mir-6809, hsa-mir-6872, hsa-mir-8085
